MAPK7 (mitogen-activated protein kinase 7)
Homo sapiens, KEA3, PTMsigDB library

Content: substrates from PTMsigDB

Substrates (9):
DLG1 ETS1 FOS MAP2K5 MAPK7 MEF2A MEF2C PML SGK1
